Relations of Homo sapiens OR4N4 in curated interaction databases, through Pathway Commons

OR4N4 interacts with ECT2 (BioGRID) [PMID 31586073].